# cyclin A1-CDK2 complex

Organism: Homo sapiens
Source: Gene Ontology annotations
Aspect: cellular component
Evidence codes: IEA electronic annotation; NAS non-traceable author statement

A protein complex consisting of cyclin A1 and cyclin-dependent kinase 2 (CDK2). Cyclins are characterized by periodicity in protein abundance throughout the cell cycle. Cyclin-dependent kinases represent a family of serine/threonine protein kinases that become active upon binding to a cyclin regulatory partner.

Genes annotated directly (2):
- CCNA1 (cyclin A1): part of, NAS PMID:12244298; IEA
- CDK2 (cyclin dependent kinase 2): part of, NAS PMID:12244298; IEA

Identifier: GO:0097123
Parent terms: is a cyclin-dependent protein kinase holoenzyme complex
